peroxisome signal sequence receptor activity
Nakaseomyces glabratus CBS 138, Gene Ontology annotations

Binding to a peroxisomal targeting sequence, a short stretch of amino acids found in a protein that acts as a signal to localize the protein to the peroxisome.

Identifier: GO:0000268
Synonyms: PTS receptor
Parent terms: is a signal sequence receptor activity
Aspect: molecular function
Evidence codes: ISO sequence orthology

Genes annotated directly (2):
- PEX7 (Pex7p): enables, ISO PMID:16978390
- PEX5 (Pex5p): enables, ISO PMID:16978390
